Gene list: PMC11020458__F4
Species: Homo sapiens
Database: Harmonizome dataset PFOCR Pathway Figure Associations 2024
Description: Direct osteogenic effects and mechanisms of RE NMs (Pathway Figure Optical Character Recognition, )
Study: PMC11020458
Link: https://pfocr.wikipathways.org/figures/PMC11020458__F4.html
Set type: pathway
Association: protein-pathway associations extracted from figures in published literature
Measurement: association by literature curation

Genes (8):
- APC (APC regulator of Wnt signaling pathway)
- CTNNB1 (catenin beta 1)
- FAM53B (family with sequence similarity 53 member B)
- GSK3B (glycogen synthase kinase 3 beta)
- SMAD1 (SMAD family member 1)
- SMAD5 (SMAD family member 5)
- TBCE (tubulin folding cofactor E)
- TEF (TEF transcription factor, PAR bZIP family member)
